PTPLB
Homo sapiens, miEAA, NPInter mature

microRNAs (23):
hsa-miR-1197 hsa-miR-1297 hsa-miR-151a-3p hsa-miR-188-3p hsa-miR-204-5p hsa-miR-211-5p hsa-miR-2115-3p hsa-miR-219a-5p hsa-miR-26a-2-3p hsa-miR-26b-3p hsa-miR-3163 hsa-miR-361-3p hsa-miR-365a-3p hsa-miR-374a-3p hsa-miR-383-5p hsa-miR-4272 hsa-miR-495-3p hsa-miR-513c-5p hsa-miR-514b-3p hsa-miR-548k hsa-miR-552-3p hsa-miR-5688 hsa-miR-605-5p
